Organism: Homo sapiens
Source: ChEA3 tissue library, adipose
Content: genes co-expressed with the factor in samples of this tissue

Co-expressed genes (300):
ZNF362, WBP2, CCDC92, GIT1, XRCC1, ARAF, SLC6A8, DCAKD, AGFG2, ASCC2, RAB4B, GGA3, TECR, ATP6V0C, ETFB, ATN1, BORCS8, PMF1, CNOT3, LRCH4, PAF1, PPIL2, RNF167, SGF29, ECH1,
TMEM175, OTUD5, TFEB, SP2, KCNQ4, MAPRE3, RAD23A, ADGRL1, PDK2, RANBP3, TESK1, UCKL1, ABCA3, NUPR1, KLC4, ZNF76, NHERF1, CALCOCO1, PTOV1, MLXIPL, RAD9A, CYB5R3, SLC25A35, DUS1L, RAB11B,
KLHDC4, MATCAP1, FOXP4, RNPEPL1, TCEA2, MCOLN1, AKT2, DDRGK1, TBC1D17, TCF7L1, RBPMS2, PARP6, TSC2, LAS1L, SNAP29, TMC6, TMEM143, ZMYM3, ZNF467, SYVN1, RPAP1, COPS7B, RTL8A, HIGD2A, MAP2K7,
STXBP1, CNTFR, NSUN5P2, NARF, GET4, ELOF1, CLK2, SYNGR2, LDLRAP1, RAB5B, MBD6, FKBP2, TMUB2, RNASEK, RHOT2, GPS1, SAP130, SLC2A4RG, ZNF213, OCEL1, RNF214, FAM222B, CCDC120, FBXO44, CBFA2T3,
IGSF8, HMG20B, PNKD, WFS1, G6PC3, CKB, ACP6, TMEM259, SF3B2, ZNF692, NDUFV1, HSD17B1, PNPLA2, ATG9A, BCL9, CCDC159, POLL, AUP1, EPN1, MED24, TUT1, SNX15, ZNF775, SLC2A8, FAHD2A,
RERE, DNM2, UCP2, GPX4, REPIN1, DYRK1B, BICRA, ZMIZ2, TAF10, SCMH1, C2CD2L, DRC4, GLI4, NR1D1, GNPTG, SAFB2, DGAT1, YJEFN3, MAP3K11, CAPNS1, INPP5E, CDK16, NCOA5, RPLP2, STOML1,
PRR14, CHCHD10, CLPTM1, RHBDD2, ARL2, SLC25A42, RPP21, ABCA7, BAG6, HYAL2, JUP, MRPS15, TLE5, NUBP1, QRICH1, ZFPL1, TMEM138, SDR39U1, CLN3, MOSPD3, MAP4K2, SCAMP2, SPAG7, ACTMAP, RABL6,
SFSWAP, GRINA, NDUFS8, RAB7A, NELFA, ZNF384, DHRS1, MTATP6P1, CDK2AP2, SLC29A4, SAMD10, PIGZ, ATP5F1D, ZNF385A, EPHX1, PIGQ, SCAMP3, CCDC61, SCNN1D, COASY, ATP6V0A1, YBX2, PLA2G4B, CLTB, SWSAP1,
SIVA1, ATAT1, PITPNM2, SLC16A2, LMF2, PRKACA, CCDC124, GSTM2, TCF25, VPS28, ACTR1B, NDN, SLC48A1, RNF44, HECTD3, NPEPL1, SPMIP6, MIR1199, CAMTA2, SH2D3C, GNG7, GALT, PCSK4, SH3GLB2, THRA,
NDUFA3, NFKBIB, ILKAP, CCDC97, PPFIBP2, EHD2, RNF208, CTF1, TRMT2A, INTS11, CRTC2, RCE1, AIFM1, CRAT, MSRA, ZFTRAF1, SGTA, CRIP2, TLE1, HDAC6, ARHGAP33, EXD3, SLC29A1, MED15, DCAF15,
NOC4L, CXXC1, TERF2, FCSK, TRIM26, MRPL53, CELSR2, WDR45, RPS15, RHPN1, AKAP8L, CDH23, PLIN5, SUGP1, PPP1R16A, RNF207, DMAC2, STX4, IMP4, HYI, SAFB, PEX14, MZF1, CRACR2B, LHPP,
NDUFA10, ZDHHC1, OGG1, FIZ1, SIRT2, MAP7D1, SPSB3, DNAJC4, ZDHHC12, DVL3, CDK11B, SPACA9, POM121, GSTK1, SLC35A4, ARF1, TMEM8B, PCBD1, ALDH16A1, CHERP, PACS2, ACO2, IRF3, TMEM234, R3HDM1

Transcription factor: NFYC (nuclear transcription factor Y subunit gamma)
